# regulation of vascular wound healing

Organism: Homo sapiens
Source: Harmonizome dataset GO Biological Process Annotations 2023
Set type: biological process
Association: gene-biological process associations from curated gene annotations
Measurement: association by literature curation

Any process that modulates the rate, frequency, or extent of blood vessel formation when new vessels emerge from the proliferation of pre-existing blood vessels and contribute to the series of events that restore integrity to damaged vasculature. (Gene Ontology, GO_0061043)

Genes (8):
ALOX5, FOXC2, SERPINE1, SLC12A2, SMOC2, TNF, TNFAIP3, XBP1

Link: http://amigo.geneontology.org/amigo/term/GO_0061043
